ZNF565 (zinc finger protein 565)
Homo sapiens, ChEA3 tissue library, prostate

Content: genes co-expressed with the factor in samples of this tissue

Co-expressed genes (300):
FTLP14, ARK2N, ZFP28, LSM14A, RP11-689E3.2, ZMYM5, ZNF582, MBP, ZSCAN32, CTD-2561J22.2, IKZF5, ZNF420, RP11-635N19.2, RP1-37M3.8, NOP56P3, FBXW10B, GCNT7, ZNF112, AC068491.3, TAF9BP1, TDRP, CRY1, ZNF134, DHX32, RP11-385D13.1,
OVOL2, FAAH2, CNST, SMG1P2, BMS1P8, AURKAP1, RP11-471L13.3, RPS6KB1, AC006116.27, ZNF29P, LNX1, HDHD2, NGDN, LIPM, RPL7P25, ZNF137P, C16orf46, AGKP1, THUMPD3, ADNP, RSL24D1P8, DGKE, CEACAM1, RGPD3, ZNF607,
CTD-3018O17.5, USP7, ANGPTL6, RP11-325L12.5, ANKRD20A2P, MINAR1, ZXDB, AIG1P1, CTC-527H23.1, CCDC150P1, OR2A7, KDM7A, ZNF256, USPL1, C21orf91, RFPL3S, VN1R21P, CH17-258A22.4, RPL23AP55, FHIP2A, RP11-624D20.1, CMAS, FHIP1A, CNTF, ARHGAP42,
CTC-471J1.10, FBXO30, ZNF207, HDX, MPZL3, MYO5B, VN1R81P, RESF1, ACP4, RPL36AP33, PRPS1P2, ATOH7, ZNF14, GCLM, GAREM1, RP11-113K21.3, RELCH, RYBP, HMOX1, RP11-530N7.2, ANKHD1-EIF4EBP3, LLNLR-285B5.1, MED13, DNAJA1, LNX2,
OR2A3P, RP11-777F6.3, ZNF468, CCDC6, URI1, GK, TMTC2, SMCO2, EPB41L5, SYF2P2, ZXDA, TOB1, TBK1, ACSM4, PPP1R3D, PEX12, ZNF211, ZKSCAN2, ZNF443, ZNF701, RP1-34B20.19, FRS2, HMGN1P17, ATOSA, RP11-420K14.6,
ITGA2, RP11-255H23.5, MAP2K4, PITPNB, TC2N, RP11-247I13.6, CRADD, MAPK6P3, NUP50, TPT1, MTND5P15, RP11-480G3.1, MEMO1P1, AMZ2P1, HMGN1P2, PRR14L, RP4-620E11.4, ZBTB21, RP11-305O4.2, SESTD1, CRNKL1, CTA-440B3.1, TNFRSF21, MTUS1, NXT2,
RAB9A, WI2-89927D4.1, GCSAM, LARP1B, RMC1, IGLV5-52, PRSS56, NKRF, KCNK1, AL138706.1, PGAM1P7, AC090960.1, PPP4R4, VN1R84P, RP11-443F16.1, SPOPL, RP11-62J1.3, RP11-874G11.1, TIMM9P1, RRN3, RPS2P44, NUS1, AC006499.6, TTC19, CCNT1,
TP53RK, ZNF627, OR5H8, PDZD8, ZNF181, RP3-389A20.5, STAM2, CAPRIN1, PPTC7, RPSAP64, STX3, ZNF57, JADE3, RNF32, RHPN2, AC141272.1, RPL36AP48, THRB, GPBP1, RP11-640B6.1, IL13RA2, ZDHHC9, RPL21P8, UFM1, RP11-134E15.2,
PRDM10, MORC3, RP11-317B7.2, OACYLP, VN1R83P, RP11-451F14.1, AP000580.1, RP5-1049G16.4, CYCS, SLC9C1, LRRC37B, TAS2R6P, IQCB1, SELENOI, RPL9P30, RP11-271C24.3, TIMM9P2, PABIR1, BTAF1, RP11-17G11.1, CSTF3, IFNA20P, RPL7L1P11, EIF4G2, AC006978.6,
PPP1R2P6, C3orf52, SIAH1, AC011330.5, GLOD4, MTND2P5, RBM39, RP13-104F24.1, ARCN1, RP11-321E8.8, PTRH2, IGHV3OR16-9, ASB7, TMF1, RP11-697G4.4, RAF1P1, PPA1, RPL31P12, RPS26P35, RP11-76E17.1, RPL30P13, PRPF18, BLTP3B, FABP5P5, TBC1D15,
SMIM17, RP11-278C7.2, CREB1, FCF1P8, RP11-835E18.4, RLBP1, ZBTB34, DNAAF11P1, NARS2, RP11-517A5.6, USP16, JTBP1, CTD-2560C21.1, AC013262.1, RP11-115A15.4, RP11-368M16.3, CERS6, CTD-2562G15.2, DDX18, NFXL1, RP11-10I6.2, MRPS10P2, RP11-1212A22.4, LL22NC03-80A10.6, SGPP2,
ZNF625-ZNF20, ZNF217, BNIP3P26, RP11-419C5.2, EAF1, ZNF24, LYSET, SEPTIN10P1, ZCCHC2, ARL5B, DDI2, AC011530.4, POLB, ZNF41, ZNF165, RP11-73M18.11, GALNT5, NR1D1, ANKRD20A4P, JPH1, OR4F28P, ZNF267, CCNT2, RAP2B, UBXN2B
